Set: fiedler's myocarditis
Species: Homo sapiens
Database: Harmonizome dataset DISEASES Text-mining Gene-Disease Association Evidence Scores
Set type: disease
Association: gene-disease associations from automated text-mining of biomedical literature
Measurement: association by text-mining

Genes (10):
- CUX2 (cut like homeobox 2)
- THY1 (Thy-1 cell surface antigen)
- B3GAT1 (beta-1,3-glucuronyltransferase 1)
- ACP3 (acid phosphatase 3)
- ACE (angiotensin I converting enzyme)
- CD68 (CD68 molecule)
- PIK3C2A (phosphatidylinositol-4-phosphate 3-kinase catalytic subunit type 2 alpha)
- FN1 (fibronectin 1)
- GRB2 (growth factor receptor bound protein 2)
- IL1B (interleukin 1 beta)
